Organism: Homo sapiens
Source: Enrichr library COVID-19 Related Gene Sets 2021
Set type: gene sets from coronavirus studies: infection signatures, host interactors and screen hits
Resource: https://maayanlab.cloud/covid19/

Genes (43):
- BAG3 (BAG cochaperone 3)
- SPTBN5 (spectrin beta, non-erythrocytic 5)
- STAT1 (signal transducer and activator of transcription 1)
- CHRNB1 (cholinergic receptor nicotinic beta 1 subunit)
- MACF1 (microtubule actin crosslinking factor 1)
- SPTA1 (spectrin alpha, erythrocytic 1)
- CTNNB1 (catenin beta 1)
- DYNC1H1 (dynein cytoplasmic 1 heavy chain 1)
- ISG15 (ISG15 ubiquitin like modifier)
- ARRB2 (arrestin beta 2)
- RCOR1 (REST corepressor 1)
- BRCA1 (BRCA1 DNA repair associated)
- BAIAP2L1 (BAR/IMD domain containing adaptor protein 2 like 1)
- NEDD9 (neural precursor cell expressed, developmentally down-regulated 9)
- STX3 (syntaxin 3)
- TPM4 (tropomyosin 4)
- SPTAN1 (spectrin alpha, non-erythrocytic 1)
- TPM3 (tropomyosin 3)
- CAPN2 (calpain 2)
- RPL13 (ribosomal protein L13)
- TUBA1A (tubulin alpha 1a)
- ABI1 (abl interactor 1)
- BCAR1 (BCAR1 scaffold protein, Cas family member)
- ATM (ATM serine/threonine kinase)
- NBR1 (NBR1 autophagy cargo receptor)
- FN1 (fibronectin 1)
- APP (amyloid beta precursor protein)
- SMARCA4 (SWI/SNF related BAF chromatin remodeling complex subunit ATPase 4)
- ERBB2 (erb-b2 receptor tyrosine kinase 2)
- UBB (ubiquitin B)
- GRB2 (growth factor receptor bound protein 2)
- MSN (moesin)
- UBC (ubiquitin C)
- PLEC (plectin)
- ELAVL1 (ELAV like RNA binding protein 1)
- CUL1 (cullin 1)
- EP300 (EP300 lysine acetyltransferase)
- SRC (SRC proto-oncogene, non-receptor tyrosine kinase)
- EZR (ezrin)
- STAT3 (signal transducer and activator of transcription 3)
- HSPA4 (heat shock protein family A (Hsp70) member 4)
- RAD23B (RAD23 nucleotide excision repair protein B)
- SPTBN1 (spectrin beta, non-erythrocytic 1)

Set: SARS coronavirus nsp8-pp1a/pp1ab (gene: orf1ab) from Virus-Host PPI P-HIPSTer 2020
